Organism: Homo sapiens
Source: ChEA3 tissue library, cervix
Content: genes co-expressed with the factor in samples of this tissue

Co-expressed genes (300):
COL4A4 GGT4P COL4A3 ONECUT2 HS6ST3 IGFL1P1 SLCO1B1 CTC-295J13.3 TBX15 AC024162.2 SLC35F3 RP11-341D18.5 IGSF10 HTR2C SPINK13 RP11-527L4.9 RP4-816N1.8 RP11-411B10.4 FADS2 PTX4 WNT5A CTD-2138O14.1 GLIS1 RP11-144O23.8 ERVV-2
RP1-85D24.3 PITX2 ATG9A ZSWIM5 LHX9 SLAIN1 FADS1 LRP11 PLOD1 RP11-1267H10.2 TUB ACKR3 SPINK6 UCP3 RHBDL3 CACNA2D3 EPHX1 WHRN TAS2R10 RNF150 EN1 ZNF503 GLI2 CHST8 PDX1
TMEM97 LSS INSM1 HMX2 BEGAIN CAMK1D DCLK2 CH17-8C20.4 SRP68P3 PEG10 CELSR3 PDE1C FAM133A AMMECR1LP1 CNR1 MEF2A PROC TKT FRAS1 GABRQ RP1-290F12.3 TSSK5P TRIM16L COL5A1 PAX4
LDLRAD2 C1QTNF3 MEGF9 ZSWIM5P1 TSSK3 SLC44A5 RPSAP72 HSPA8P4 RP11-434D2.10 NKX3-2 GPC5 PODXL CDKN2C PGRMC2 PRDM6 EDIL3 RPS27P16 KCNK1 RP11-347H15.3 STAC2 ARMCX2 DISP1 DPY19L2P4 HNRNPH1P1 ACLY
MTCYBP14 DAB1 BOLA2P2 NELL2 KCNIP3 SRRM2 SSTR1 TBC1D4 CLDN2 C5orf46 CRLF1 SCARA3 RP11-599B13.6 CCDC34 PCSK9 BST2 L1CAM ST8SIA3 EYA4 SLCO3A1 CCDC47 P3H4 PDE3A RP11-204M4.1 CHD3
ROBO2 BP-2171C21.5 MRAP2 GRM8 CLN6 RP11-490K7.4 SH3BP5 TBC1D3P5 DND1 FDPS SMOC1 ADAMTS10 CYP2D6 DRP2 FAM13C PHETA2 CRTAC1 RP11-17P16.2 JPH1 LRRC15 COX4I1P2 CCT7P1 ANO7 LSMEM1 ALDH3A2
NXPH2 TSPAN3 A3GALT2 SOCS5P4 AKR1C4 DLX1 OR7E117P PDE8B RP11-368P15.2 KRT86 YAP1P1 CTC-493P15.2 TSPAN12 HMX3 RP13-685P2.7 POU3F2 HNRNPUL2-BSCL2 RP11-214K3.5 SCD PTMS CTBP2P4 RP11-125O5.2 RP11-27I1.6 PLXNA3 RP11-730B22.1
ATF6B FABP7P2 RP11-574M7.1 THRA RP11-666O2.4 S100A3 LRRC61 CDH12P2 SLC38A12 BX842568.4 KRT17P7 OXCT1 ABCB6 ROBO1 FN3KRP PLCXD3 SREBF2 TOMM20 RP11-797H7.1 MXD4 CABLES1 NUMBL PPIP5K1 LENG8 C11orf42
TRIM74 CTC-451A6.5 PDE4A RP11-443P15.2 KIF26A G6PD ASPH WNK1 CDH2 RP11-692M12.5 CTD-2015B23.2 SCX AC087350.1 ABCC3 ZCCHC2 RP11-255A11.4 BASP1 PIEZO2 ADAMTS3 CTA-313A17.2 GXYLT2 IQCE DGKD ALDH3A1 LMO1
GNG13 WDR6 RP11-403I13.10 EMP3 TMEM63C ARSB RP4-730K3.3 ENDOG GGT8P C4orf17 DPY19L2P3 AVPR2 CCDC185 INTS4P1 ATP6AP1 RP11-20I20.1 DHX33 RP11-551L14.7 ERG MARK2P9 BMPER CYCSP10 SCT ACP2 GGT7
WNT7B ZNF29P MFAP2 KLHL13 NRBP2 GTSE1 ABCA2 RP11-22B23.2 BMF CBLN3 KIRREL1 ADGRB2 NT5DC2 CUX1 NDUFS6 CTD-2228K2.1 AC079741.2 RP11-347C18.4 TCAP PALM2AKAP2 RP11-589M4.4 CXXC5 ARK2C PTPRJ AKAP1
POLR2KP1 KLF13 OCLM TSHZ2 SV2A PDE2A RP11-731C17.1 MYOCD ZIC2 TBX20 TUSC1 B4GALT1 AMIGO3 ENOX1 MACIR RP11-686D22.10 CHRNA10 RP11-546B8.3 LDOC1 RP1-85D24.1 TAB1 DHCR7 CDKN2A SPDYE20P OR7E155P

Transcription factor: PLAGL1 (PLAG1 like zinc finger 1)
